# mitochondrial RNA 3'-end processing (GO:0000965)

Organism: Homo sapiens
Source: miEAA, GO Annotations indirect mature

microRNAs (34):
- hsa-miR-3652
- hsa-miR-4781-3p
- hsa-miR-200b-3p
- hsa-miR-7977
- hsa-miR-1307-3p
- hsa-miR-4423-5p
- hsa-miR-136-5p
- hsa-miR-1915-3p
- hsa-miR-652-3p
- hsa-miR-31-3p
- hsa-miR-3155b
- hsa-miR-6764-5p
- hsa-miR-4638-5p
- hsa-miR-6722-5p
- hsa-miR-98-5p
- hsa-miR-4726-3p
- hsa-miR-27b-3p
- hsa-miR-370-3p
- hsa-miR-4772-3p
- hsa-miR-6501-5p
- hsa-miR-4284
- hsa-miR-6838-3p
- hsa-miR-6840-3p
- hsa-miR-6890-3p
- hsa-miR-6741-3p
- hsa-miR-320a-3p
- hsa-miR-3135b
- hsa-miR-3155a
- hsa-miR-4430
- hsa-miR-155-5p
- hsa-miR-6893-3p
- hsa-miR-1304-3p
- hsa-miR-484
- hsa-miR-744-3p
